# XTP diphosphatase activity

Organism: Bos taurus
Source: Gene Ontology annotations
Aspect: molecular function
Evidence codes: IBA biological aspect of ancestor; IEA electronic annotation

Catalysis of the reaction: XTP + H2O = XMP + H+ + diphosphate.

Genes annotated directly (1):
- ITPA (inosine triphosphatase): enables, IBA; IEA

Identifier: GO:0036222
Synonyms: XTP pyrophosphohydrolase activity; XTPase activity
Parent terms: is a nucleoside triphosphate diphosphatase activity
